GO term: chromosome, telomeric region
Species: Drosophila melanogaster
Database: Gene Ontology annotations
Description: The end of a linear chromosome, required for the integrity and maintenance of the end. A chromosome telomere usually includes a region of telomerase-encoded repeats the length of which rarely exceeds 20 bp each and that permits the formation of a telomeric loop (T-loop). The telomeric repeat region is usually preceded by a sub-telomeric region that is gene-poor but rich in repetitive elements. Some telomeres only consist of the latter part (for eg. D. melanogaster telomeres).
Identifier: GO:0000781
Parent terms: is a chromosomal region
Child terms with annotated genes: chromosome, telomeric repeat region (10)
Aspect: cellular component
Evidence codes: IBA biological aspect of ancestor; IDA direct assay; IEA electronic annotation

Genes annotated directly (18):
- HP4 (Heterochromatin protein 4): located in, IDA PMID:18162556; IDA PMID:19190990
- HP6 (Heterochromatin protein 6): located in, IDA PMID:19190990
- CG1894 (uncharacterized protein): located in, IDA PMID:26894919
- RPA2 (Replication protein A2): is active in, IBA
- pzg (putzig): located in, IDA PMID:26894919
- ms(3)K81 (male sterile (3) K81): located in, IDA PMID:21093267; IDA PMID:21383184
- Lhr (Lethal hybrid rescue): located in, IDA PMID:24239514
- tea (telomere ends associated): located in, IDA PMID:27835648; IEA
- woc (without children): located in, IDA PMID:16364909
- Su(var)2-10 (Suppressor of variegation 2-10): located in, IDA PMID:11390354
- Su(var)205 (Suppressor of variegation 205): located in, IDA PMID:12723693; IDA PMID:12756231; IDA PMID:19487560; IDA PMID:20057353; 2 more
- Hmr (Hybrid male rescue): located in, IDA PMID:24239514
- Rif1 (Rap1 interacting factor 1): located in, IDA PMID:26022086; IEA
- HipHop (HP1-HOAP-interacting protein): located in, IDA PMID:20057353; IDA PMID:21093267; IEA
- ddbt (deadbeat): located in, IDA PMID:27029731
- cav (caravaggio): located in, IDA PMID:12417578; IDA PMID:12510197; IDA PMID:20057353; IDA PMID:21093267; 2 more
- moi (modigliani): located in, IDA PMID:19181850; IDA PMID:19240120; IDA PMID:27835648; IEA
- ver (verrocchio): located in, IDA PMID:27835648; IEA

Genes annotated directly: located in, IEA (9):
- Sirt1 (Sirtuin 1)
- Hat1 (Histone acetyltransferase 1)
- Su(var)3-9 (Suppressor of variegation 3-9)
- tefu (telomere fusion)
- rad50 (rad50)
- HP1c (Heterochromatin Protein 1c)
- Mt2 (Methyltransferase 2)
- gpp (grappa)
- nbs (nbs)

Complexes and other annotated entities (2):
- HipHop (HP1-HOAP-interacting protein): located in, IDA PMID:20057353; IDA PMID:21093267; IEA
- MTV complex: located in, IDA PMID:27835648

Further genes annotated to more specific terms (2):
Rad17, Sse
